Organism: Macaca mulatta
Source: Gene Ontology annotations
Aspect: biological process
Evidence codes: IEA electronic annotation

Genes annotated directly (1):
- UCP2 (uncoupling protein 2): involved in, IEA

Further genes annotated to more specific terms (21):
- LRRC8A (leucine rich repeat containing 8 VRAC subunit A)
- LRRC8B (leucine rich repeat containing 8 VRAC subunit B)
- LRRC8C (leucine rich repeat containing 8 VRAC subunit C)
- LRRC8D (leucine rich repeat containing 8 VRAC subunit D)
- LRRC8E (leucine rich repeat containing 8 VRAC subunit E)
- SLC13A2 (solute carrier family 13 member 2)
- SLC13A3 (solute carrier family 13 member 3)
- SLC13A5 (solute carrier family 13 member 5)
- SLC16A1 (solute carrier family 16 member 1)
- SLC1A1 (solute carrier family 1 member 1)
- SLC1A2 (solute carrier family 1 member 2)
- SLC1A3 (solute carrier family 1 member 3)
- SLC1A4 (solute carrier family 1 member 4)
- SLC1A5 (solute carrier family 1 member 5)
- SLC1A6 (solute carrier family 1 member 6)
- SLC25A10 (solute carrier family 25 member 10)
- SLC25A12 (solute carrier family 25 member 12)
- SLC25A13 (solute carrier family 25 member 13)
- SLC25A18 (solute carrier family 25 member 18)
- SLC25A22 (solute carrier family 25 member 22)
- SLC3A1 (solute carrier family 3 member 1)

GO term: C4-dicarboxylate transport
The directed movement of a C4-dicarboxylate into, out of or within a cell, or between cells, by means of some agent such as a transporter or pore. A C4-dicarboxylate is the anion of a dicarboxylic acid that contains four carbon atoms.
Identifier: GO:0015740
Parent terms: is a dicarboxylic acid transport
Child terms with annotated genes: oxaloacetate transport (2); fumarate transport (2); malate transport (1); succinate transport (5); aspartate transmembrane transport (16)
